Disease: xanthinuria type II
Species: Rattus norvegicus
Database: Rat Genome Database disease ontology annotations
Description: A xanthinuria characterized by deficiency of xanthine dehydrogenase and aldehyde oxidase that has material basis in homozygous or compound heterozygous mutation in the MOCOS gene on chromosome 18q12.
Identifier: DOID:0070453
Synonyms: combined deficiency of xanthine dehydrogenase and aldehyde oxidase; MOCOS-RELATED CONDITION; XAN2; xanthinuria type 2
Parent terms: is a xanthinuria
Evidence codes: ISO sequence orthology; ISS sequence or structural similarity

Genes annotated directly (3):
- Mocos (molybdenum cofactor sulfurase): ISO from OMIM; ISO from ClinVar PMID:11302742; ISO from CTD PMID:29935280; 1 more
- Tsc2 (TSC complex subunit 2): ISO from ClinVar PMID:25741868
- Xdh (xanthine dehydrogenase): ISO from ClinVar PMID:10844591
